GO term: positive regulation of intracellular signal transduction
Species: Arabidopsis thaliana
Database: Gene Ontology annotations
Description: Any process that activates or increases the frequency, rate or extent of intracellular signal transduction.
Identifier: GO:1902533
Synonyms: positive regulation of intracellular signaling chain; up regulation of intracellular signal transduction; up regulation of intracellular signaling chain; up-regulation of intracellular signal transduction; up-regulation of intracellular signaling chain; upregulation of intracellular signal transduction
Parent terms: is a positive regulation of signal transduction; is a regulation of intracellular signal transduction
Regulates: positively regulates intracellular signal transduction
Child terms with annotated genes: positive regulation of TOR signaling (3); positive regulation of MAPK cascade (1); positive regulation of calcium-mediated signaling (1); positive regulation of endoplasmic reticulum unfolded protein response (1); positive regulation of SREBP signaling pathway (1)
Aspect: biological process
Evidence codes: IGI genetic interaction

Genes annotated directly (1):
- SSP (kinase with tetratricopeptide repeat domain-containing protein): acts upstream of or within, IGI with YDA PMID:19286558

Further genes annotated to more specific terms (7):
AT5G18610, AT2G25570, TAP46, SEH1H, RIC3, AT3G59390, NAC062
